AGAP3 (Homo sapiens): relations recorded in MSigDB transcription factor motif sets

AGAP3 has its expression controlled by EGR4; ESRRA; LMO2; MYOD1; NR3C1; PAX4; TCF3; VSX1.